protein acetylation (GO:0006473)
Caenorhabditis elegans, WormEnrichr library GO Biological Process AutoRIF Predicted zscore

Set type: genes predicted for the term from their co-expression with genes already linked to it

Genes (200):
K09F5.6, K06B9.4, sma-9, cnt-2, pqn-53, C06A5.3, T26C12.3, madd-2, pxd-1, F13C5.2, T24B8.3, hmp-1, unc-84, lin-59, F14B4.1, rbr-2, tsp-17, ebax-1, T09B4.5, egl-27, lsy-12, unc-26, somi-1, magi-1, nhr-4,
dpy-21, nhr-20, coh-1, ceh-27, zag-1, pis-1, him-1, set-16, lst-6, ldb-1, mig-38, vav-1, jmjd-3.1, mab-20, flcn-1, F26F12.3, nlr-1, phkb-1, lat-1, fbxc-51, nurf-1, dnc-1, F07C6.4, jmjd-1.2, C06B8.7,
F25G6.1, emb-30, pmk-2, syd-2, toca-1, igcm-3, pha-4, pkn-1, tbc-11, let-19, tam-1, B0511.12, atf-6, cam-1, chd-3, ceh-6, ceh-58, cst-1, zfp-1, tcl-2, ark-1, unc-40, let-526, osg-1, sup-37,
nsy-1, F53B3.5, let-502, adr-1, ddr-2, sdn-1, aap-1, ceh-20, snx-27, pqn-41, sto-1, mtm-1, daf-19, ptp-3, sur-2, B0391.8, vab-1, ced-11, Y17G9B.8, C16H3.3, klp-20, mel-11, Y119C1B.10, dpy-27, ksr-1,
ncam-1, dsh-1, R166.3, kal-1, miz-1, nra-3, set-19, afd-1, bet-1, pqn-21, C05D9.7, rig-4, W03G11.4, bltp-2, tres-1, hil-3, grk-1, cdc-14, ssl-1, vab-3, mbk-2, lgl-1, dpy-22, pbrm-1, spc-1,
F57A8.1, xnp-1, soem-1, kel-1, rpi-2, skr-21, epc-1, ncx-3, wnk-1, smc-4, arrd-4, B0228.6, smp-1, duo-2, mnp-1, mrck-1, dip-2, cls-3, grdn-1, cdc-25.2, chd-1, tol-1, ceh-44, din-1, lron-11,
swsn-7, R04E5.8, F20C5.6, let-363, efn-4, dlg-1, scc-3, gei-4, F09E5.10, spat-3, chd-7, F52G3.1, trr-1, let-418, Y49A10A.2, anoh-2, F57G12.1, pac-1, unc-73, hmg-1.1, ten-1, B0250.12, hmr-1, F46H5.4, nhl-3,
plx-2, cyk-1, baz-2, pqn-80, M01B2.10, cey-1, bath-9, rin-1, cbp-1, prkl-1, M03D4.4, C17H11.6, spdl-1, irx-1, F33E2.5, syg-2, K10C3.4, F33G12.6, daf-1, eya-1, sax-3, C39F7.5, C33D9.5, gei-8, csk-1
